Organism: Homo sapiens
Source: Enrichr library Rare Diseases AutoRIF ARCHS4 Predictions
Set type: genes associated with a disease
Resource: https://amp.pharm.mssm.edu/geneshot/

Genes (200):
AC079150.2, ADAM12, ADAMTS12, ADAMTS2, ADAMTS7, ADGRL2, AFF4, AGPAT4, ALPL, AMH, AOX1, ARHGEF40, BMP1, BRPF3, C1R, C1S, C4B, C7, CALD1, CARHSP1, CCDC80, CCN1, CD248, CD276, CDC42BPB,
CDH11, CDKN1C, CECR2, CHST3, CKAP4, CLMP, CNIH2, COBLL1, COL12A1, COL16A1, COL1A1, COL6A1, CPZ, CSH1, CSH2, CSHL1, CTIF, CYP11A1, CYP11B1, CYP17A1, CYP21A2, DAG1, DDR2, DHH, DLG5,
DPYSL3, DPYSL4, EFEMP2, EFS, EXT1, FAM171A2, FARP1, FATE1, FBLN1, FBN1, FBXL7, FDX1, FDXR, FERMT2, FIMP1, FKBP10, FOXL2, FOXO4, FSTL1, FZD3, FZD7, GH2, GLI2, GLIS2, GMFB,
GPC1, GPR176, GPR78, GRAMD1B, GREM1, GREM2, HS6ST1, HSD3B1, HSD3B2, HTRA1, IGF2BP2, IGFBP2, IHH, INHA, INHBA, INHBB, ISLR, ISM1, ITGBL1, JCAD, KIRREL1, LAMB2, LAMC1, LGR4, LRP1,
LRRN1, LYVE1, MAGI1, MAP6, MARCHF4, MC2R, MEX3A, MFGE8, MIDN, MLLT1, MMP15, MRC2, MRGPRF, MST1L, MXRA7, MXRA8, MYH10, NAV1, NDST1, NECTIN3, NFATC4, NINL, NLGN2, NR5A1, NRK,
OBSL1, PAPPA, PAPPA2, PARVA, PCDH18, PCGF2, PDGFRB, PGRMC1, PGRMC2, PLPP3, PODN, POFUT2, POR, PRRX2, PSG1, PSG11, PSG3, PSG4, PSG5, PSG6, PSG7, PSG8, PSG9, PTGIS, PTOV1,
PTPN21, PTPRG, PTPRS, PXDN, RBP1, RCN3, RCOR2, RP11-325O24.5, SALL1, SALL2, SCARB1, SCARF2, SDC3, SEMA6A, SEPTIN11, SERPINA5, SERPINE2, SERPINH1, SH3BP4, SH3PXD2B, SHC2, SLC47A1, SMO, SOX12, SPARC,
SSBP3, STAR, SULT2A1, SVEP1, SYDE1, TBX3, TCAF1, TEAD1, TENM3, TIMP2, TM7SF2, TMEM47, TNRC6A, TRAM2, UNCX, VASN, VGLL3, WNT5B, ZC3H7B, ZFTA, ZNF219, ZNF275, ZNF358, ZNF462, ZNF618

Gene list: Follicle-stimulating hormone deficiency isolated
